microRNA set: Nfx1
Species: Mus musculus
Database: miEAA, miRTarBase mature

microRNAs (1):
- mmu-miR-15a-5p
